# Neuropeptide Y receptors

Organism: Homo sapiens
Source: HGNC gene groups

Neuropeptide Y receptors are a class of G-protein coupled receptors which are activated by the closely related peptide hormones neuropeptide Y, peptide YY and pancreatic polypeptide. These receptors are involved in the control of a diverse set of behavioral processes including appetite, circadian rhythm, and anxiety.   Activated neuropeptide receptors release the G i subunit from the heterotrimeric G protein complex. The G i subunit in turn inhibits the production of the second messenger cAMP from ATP.

Members (5):
NPY1R NPY2R NPY4R NPY5R NPY6RP

Identifier: HGNC group 243
Parent terms: subgroup of Peptide receptors
